PD226122
Homo sapiens, Probes & Drugs

Targets (5):
- CASP3 (caspase 3): biochemical pActivity 4.72
- CASP6 (caspase 6): biochemical pActivity 5.97
- CASP7 (caspase 7): cellular pActivity 5.06
- CASP9 (caspase 9): biochemical pActivity 4.16
- HSP-16.2: biochemical pActivity 5.44
